Organism: Homo sapiens
Source: Enrichr library Rare Diseases AutoRIF Gene Lists
Set type: genes associated with a disease
Resource: https://amp.pharm.mssm.edu/geneshot/

Genes (117):
- TPM3 (tropomyosin 3)
- HEBP1 (heme binding protein 1)
- CRYAB (crystallin alpha B)
- SRC (SRC proto-oncogene, non-receptor tyrosine kinase)
- NPS (neuropeptide S)
- ACE2 (angiotensin converting enzyme 2)
- PPARGC1A (PPARG coactivator 1 alpha)
- MMP2 (matrix metallopeptidase 2)
- CCN2 (cellular communication network factor 2)
- HSPA5 (heat shock protein family A (Hsp70) member 5)
- NQO1 (NAD(P)H quinone dehydrogenase 1)
- UCP2 (uncoupling protein 2)
- BAD (BCL2 associated agonist of cell death)
- NMS (neuromedin S)
- CD36 (CD36 molecule (CD36 blood group))
- ADRB1 (adrenoceptor beta 1)
- TGFB1 (transforming growth factor beta 1)
- NOS3 (nitric oxide synthase 3)
- MYC (MYC proto-oncogene, bHLH transcription factor)
- RYR1 (ryanodine receptor 1)
- SIRT3 (sirtuin 3)
- POLE (DNA polymerase epsilon, catalytic subunit)
- HP (haptoglobin)
- FXN (frataxin)
- MAK (male germ cell associated kinase)
- CRP (C-reactive protein)
- ADRB2 (adrenoceptor beta 2)
- NOS2 (nitric oxide synthase 2)
- GSK3B (glycogen synthase kinase 3 beta)
- KIT (KIT proto-oncogene, receptor tyrosine kinase)
- FOS (Fos proto-oncogene, AP-1 transcription factor subunit)
- SCD (stearoyl-CoA desaturase)
- TRIO (trio Rho guanine nucleotide exchange factor)
- ATF4 (activating transcription factor 4)
- CAV1 (caveolin 1)
- BAX (BCL2 associated X, apoptosis regulator)
- ANG (angiogenin)
- EBP (EBP cholestenol delta-isomerase)
- TG (thyroglobulin)
- SOD2 (superoxide dismutase 2)
- ERBB2 (erb-b2 receptor tyrosine kinase 2)
- CASP8 (caspase 8)
- RYR2 (ryanodine receptor 2)
- ACE (angiotensin I converting enzyme)
- MTOR (mechanistic target of rapamycin kinase)
- PTS (6-pyruvoyltetrahydropterin synthase)
- SRI (sorcin)
- SRF (serum response factor)
- DDIT3 (DNA damage inducible transcript 3)
- SHC1 (SHC adaptor protein 1)
- DSE (dermatan sulfate epimerase)
- CYBB (cytochrome b-245 beta chain)
- MPI (mannose phosphate isomerase)
- ALDH2 (aldehyde dehydrogenase 2 family member)
- PTEN (phosphatase and tensin homolog)
- KY (kyphoscoliosis peptidase)
- GAA (alpha glucosidase)
- ICAM1 (intercellular adhesion molecule 1)
- MAL (mal, T cell differentiation protein (MAL blood group))
- REN (renin)
- PLN (phospholamban)
- TFAM (transcription factor A, mitochondrial)
- IL10 (interleukin 10)
- RHO (rhodopsin)
- LGALS3 (galectin 3)
- BCL2 (BCL2 apoptosis regulator)
- COIL (coilin)
- MYH6 (myosin heavy chain 6)
- BCR (BCR activator of RhoGEF and GTPase)
- FGF21 (fibroblast growth factor 21)
- RAC1 (Rac family small GTPase 1)
- CA2 (carbonic anhydrase 2)
- BID (BH3 interacting domain death agonist)
- PGF (placental growth factor)
- BAG3 (BAG cochaperone 3)
- CASP3 (caspase 3)
- GRP (gastrin releasing peptide)
- ATF6 (activating transcription factor 6)
- HMOX1 (heme oxygenase 1)
- LMNA (lamin A/C)
- HBA1 (hemoglobin subunit alpha 1)
- DMD (dystrophin)
- RYR3 (ryanodine receptor 3)
- ARC (activity regulated cytoskeleton associated protein)
- PGC (progastricsin)
- XBP1 (X-box binding protein 1)
- GPX1 (glutathione peroxidase 1)
- MSN (moesin)
- ACADVL (acyl-CoA dehydrogenase very long chain)
- STAT3 (signal transducer and activator of transcription 3)
- GATA4 (GATA binding protein 4)
- CD68 (CD68 molecule)
- MYH7 (myosin heavy chain 7)
- GAN (gigaxonin)
- PARP1 (poly(ADP-ribose) polymerase 1)
- EGFR (epidermal growth factor receptor)
- KEAP1 (kelch like ECH associated protein 1)
- TERT (telomerase reverse transcriptase)
- TNF (tumor necrosis factor)
- CAD (carbamoyl-phosphate synthetase 2, aspartate transcarbamylase, and dihydroorotase)
- VIT (vitrin)
- SMAD3 (SMAD family member 3)
- HIF1A (hypoxia inducible factor 1 subunit alpha)
- SOD1 (superoxide dismutase 1)
- FAS (Fas cell surface death receptor)
- GLS (glutaminase)
- TTN (titin)
- CCL2 (C-C motif chemokine ligand 2)
- CHIA (chitinase acidic)
- TLR4 (toll like receptor 4)
- PTGS2 (prostaglandin-endoperoxide synthase 2)
- NFE2L2 (NFE2 like bZIP transcription factor 2)
- MYBPC3 (myosin binding protein C3)
- NOX4 (NADPH oxidase 4)
- ATP2A2 (ATPase sarcoplasmic/endoplasmic reticulum Ca2+ transporting 2)
- PRKN (parkin RBR E3 ubiquitin protein ligase)
- SIRT1 (sirtuin 1)

Set: Stress cardiomyopathy
